# proteasomal protein catabolic process

Organism: Saccharomyces cerevisiae S288C
Source: Gene Ontology annotations
Aspect: biological process
Evidence codes: IBA biological aspect of ancestor; IEA electronic annotation; IGI genetic interaction; IMP mutant phenotype

The chemical reactions and pathways resulting in the breakdown of a protein or peptide by hydrolysis of its peptide bonds that is mediated by the proteasome.

Genes annotated directly (3):
- RKR1 (ubiquitin-protein ligase RKR1): involved in, IGI with MOT2 PMID:24261871; IMP PMID:24261871
- ATE1 (arginyltransferase): involved in, IBA
- MOT2 (CCR4-NOT core ubiquitin-protein ligase subunit MOT2): involved in, IGI with RKR1 PMID:24261871

Genes annotated directly: involved in, IEA (11):
DSK2, HRT1, PRE1, RPT1, RPT2, RPT3, RPT4, RPT5, RPT6, TUL1, UFD1

Further genes annotated to more specific terms (182):
ADD37, AMA1, AMN1, APC1, APC11, APC2, APC4, APC5, APC9, ASC1, ASI1, ASI2, ASI3, ATG19, BLM10, BRO1, BST1, CDC16, CDC20, CDC23, CDC26, CDC27, CDC31, CDC34, CDC4,
CDC48, CDC53, CDH1, CNE1, CUE1, CUE3, CUL3, CUZ1, DAS1, DEF1, DER1, DFM1, DIA2, DOA1, DOC1, DSC2, DSC3, ECM29, EMP46, EMP47, EPS1, FES1, FYV10, GID10, GID11,
GID7, GID8, GIM3, GLD1, GRR1, HEL2, HLJ1, HRD1, HRD3, HRT3, HUL5, HYP2, IPA1, JEM1, KAR2, KAR3, LCL2, LUG1, MAG2, MDM30, MET30, MFB1, MND2, MNL1, MNL2,
MNS1, MSP1, MUB1, NAT3, NMA111, NPL4, OTU1, PBN1, PDI1, PEX10, PEX12, PFU1, PMT1, PMT2, PNG1, POF1, PRE10, PRE2, PRE3, PRE4, PRE5, PRE6, PRE7, PRE8, PRE9,
PSH1, PUP1, PUP2, PUP3, RAD23, RAD28, RAD4, RAD6, RAD7, RMD5, ROQ1, RPN1, RPN10, RPN11, RPN12, RPN13, RPN2, RPN3, RPN5, RPN6, RPN7, RPN8, RPN9, RQC1, RQC2,
RQT4, RSP5, RTT101, SAF1, SAN1, SCJ1, SCL1, SEC13, SEC61, SEM1, SHP1, SIS1, SKP1, SLH1, SMY2, SSA1, SSA2, SSE1, SSE2, SSM4, STE24, STS1, SWM1, UBC1, UBC11,
UBC4, UBC6, UBC7, UBC8, UBP14, UBP2, UBP6, UBR1, UBR2, UBX2, UBX3, UBX4, UBX5, UBX6, UBX7, UCC1, UFD2, UFD4, UFO1, USA1, VID24, VID28, VID30, VIK1, VMS1,
YBR062C, YDJ1, YDR131C, YET1, YET2, YET3, YOS9

Identifier: GO:0010498
Synonyms: proteasome-mediated protein catabolic process; proteasome-mediated protein catabolism
Parent terms: is a protein catabolic process
Child terms with annotated genes: proteasomal ubiquitin-independent protein catabolic process (17); ERAD pathway (62); proteasome-mediated ubiquitin-dependent protein catabolic process (143); EGAD pathway (6)
